multiple myeloma
Mus musculus, Alliance of Genome Resources disease annotations

A myeloid neoplasm that is located in the plasma cells in bone marrow.

Identifier: DOID:9538
Synonyms: Kahler disease; multiple myelomas; myeloma; myelomatosis; plasma cell myeloma; plasma cell myelomas
Parent terms: is a lymphoproliferative syndrome; is a myeloid neoplasm; is a vascular hemostatic disease; is a plasma cell neoplasm; is a Paraproteinemias
Child terms with annotated genes: plasma cell leukemia (2)
Evidence codes: IEA electronic annotation; TAS traceable author statement

Associated genes (114):
- Maf (MAF bZIP transcription factor): implicated, TAS (Tg(Igh-Maf)524Staka) PMID:21224354; TAS (Tg(Igh-Maf)68Staka) PMID:21224354
- Abcg2 (ATP binding cassette subfamily G member 2 (Junior blood group)): implicated via orthology, IEA based on ABCG2 (Hsa)
- Icam1 (intercellular adhesion molecule 1): implicated via orthology, IEA based on ICAM1 (Hsa)
- Cdkn2b (cyclin dependent kinase inhibitor 2B): implicated via orthology, IEA based on CDKN2A (Hsa)
- Nono (non-POU-domain-containing, octamer binding protein): marker via orthology, IEA based on NONO (Hsa)
- Cyp2c50 (cytochrome P450, family 2, subfamily c, polypeptide 50): implicated via orthology, IEA based on CYP2C19 (Hsa)
- Cyp2c38 (cytochrome P450, family 2, subfamily c, polypeptide 38): implicated via orthology, IEA based on CYP2C19 (Hsa)
- Lig4 (ligase IV, DNA, ATP-dependent): implicated via orthology, IEA based on LIG4 (Hsa)
- Xrcc5 (X-ray repair complementing 5): implicated via orthology, IEA based on XRCC5 (Hsa)
- Abcg3 (ATP binding cassette subfamily G member 3): implicated via orthology, IEA based on ABCG2 (Hsa)
- Nras (Nras proto-oncogene, GTPase): implicated via orthology, IEA based on NRAS (Hsa)
- Pramel13 (PRAME like 13): marker via orthology, IEA based on PRAME (Hsa)
- Cyp2c29 (cytochrome P450, family 2, subfamily c, polypeptide 29): implicated via orthology, IEA based on CYP2C19 (Hsa)
- Dis3 (DIS3 homolog, exosome endoribonuclease and 3'-5' exoribonuclease): implicated via orthology, IEA based on DIS3 (Sce), Dis3 (Dme)
- Il1a (interleukin 1 alpha): implicated via orthology, IEA based on IL1A (Hsa)
- Spp1 (secreted phosphoprotein 1): implicated via orthology, IEA based on SPP1 (Hsa)
- Nox1 (NADPH oxidase 1): marker via orthology, IEA based on NOX1 (Hsa)
- Fcgr3 (Fc receptor, IgG, low affinity III): implicated via orthology, IEA based on FCGR2A (Hsa)
- Notch2 (notch 2): marker via orthology, IEA based on NOTCH2 (Hsa)
- Mtr (5-methyltetrahydrofolate-homocysteine methyltransferase): implicated via orthology, IEA based on MTR (Hsa)
- Cyp2d10 (cytochrome P450, family 2, subfamily d, polypeptide 10): implicated via orthology, IEA based on CYP2D6 (Hsa)
- Mthfr (methylenetetrahydrofolate reductase): implicated via orthology, IEA based on MTHFR (Hsa)
- Xdh (xanthine dehydrogenase): marker via orthology, IEA based on XDH (Hsa)
- Cyp2c37 (cytochrome P450, family 2. subfamily c, polypeptide 37): implicated via orthology, IEA based on CYP2C19 (Hsa)
- Polr1g (RNA polymerase I subunit G): implicated via orthology, IEA based on POLR1G (Hsa)
- Apoe (apolipoprotein E): implicated via orthology, IEA based on APOE (Hsa)
- Myc (Myc proto-oncogene, bHLH transcription factor): implicated via orthology, IEA based on MYC (Hsa)
- B2m (beta-2 microglobulin): marker via orthology, IEA based on B2M (Hsa)
- Gstp2 (glutathione S-transferase, pi 2): marker via orthology, IEA based on GSTP1 (Hsa) | implicated via orthology, IEA based on GSTP1 (Hsa)
- Tnfrsf17 (tumor necrosis factor receptor superfamily, member 17): implicated via orthology, IEA based on TNFRSF17 (Hsa)
- Tert (telomerase reverse transcriptase): marker via orthology, IEA based on TERT (Hsa)
- Cyp2d22 (cytochrome P450, family 2, subfamily d, polypeptide 22): implicated via orthology, IEA based on CYP2D6 (Hsa)
- Gstm1 (glutathione S-transferase, mu 1): implicated via orthology, IEA based on Gstm1 (Rno); IEA based on GSTM1 (Hsa)
- Cd40lg (CD40 ligand): implicated via orthology, IEA based on CD40LG (Hsa) | marker via orthology, IEA based on CD40LG (Hsa)
- Robo1 (roundabout guidance receptor 1): implicated via orthology, IEA based on ROBO1 (Hsa)
- Nqo1 (NAD(P)H dehydrogenase, quinone 1): implicated via orthology, IEA based on NQO1 (Hsa)
- Ccnd1 (cyclin D1): implicated via orthology, IEA based on CCND1 (Hsa) | marker via orthology, IEA based on CCND1 (Hsa)
- Exosc2 (exosome component 2): implicated via orthology, IEA based on RRP4 (Sce)
- Il4ra (interleukin 4 receptor, alpha): implicated via orthology, IEA based on IL4R (Hsa)
- Mir17 (microRNA 17): marker via orthology, IEA based on MIR17 (Hsa)
- Ctla4 (cytotoxic T-lymphocyte-associated protein 4): implicated via orthology, IEA based on CTLA4 (Hsa)
- Gstm2 (glutathione S-transferase, mu 2): implicated via orthology, IEA based on GSTM1 (Hsa)
- Il1b (interleukin 1 beta): implicated via orthology, IEA based on IL1B (Hsa)
- Eng (endoglin): marker via orthology, IEA based on ENG (Hsa)
- Mefv (Mediterranean fever): implicated via orthology, IEA based on MEFV (Hsa)
- Cbx7 (chromobox 7): implicated via orthology, IEA based on CBX7 (Hsa)
- Cd40 (CD40 antigen): implicated via orthology, IEA based on CD40 (Hsa)
- Xrcc4 (X-ray repair complementing 4): implicated via orthology, IEA based on XRCC4 (Hsa)
- Pml (promyelocytic leukemia): marker via orthology, IEA based on PML (Hsa)
- Vegfa (vascular endothelial growth factor A): implicated via orthology, IEA based on VEGFA (Hsa)
- Fcgr2b (Fc receptor, IgG, low affinity IIb): implicated via orthology, IEA based on FCGR2A (Hsa)
- Ercc2 (excision repair cross-complementing rodent repair deficiency, complementation group 2): implicated via orthology, IEA based on ERCC2 (Hsa)
- Fto (FTO alpha-ketoglutarate dependent dioxygenase): marker via orthology, IEA based on FTO (Hsa)
- Met (met proto-oncogene, receptor tyrosine kinase): implicated via orthology, IEA based on MET (Hsa)
- Kras (Kras proto-oncogene, GTPase): implicated via orthology, IEA based on KRAS (Hsa)
- Cd46 (CD46 antigen, complement regulatory protein): marker via orthology, IEA based on CD46 (Hsa)
- Gstp3 (glutathione S-transferase pi 3): implicated via orthology, IEA based on GSTP1 (Hsa) | marker via orthology, IEA based on GSTP1 (Hsa)
- Pon1 (paraoxonase 1): implicated via orthology, IEA based on PON1 (Hsa) | marker via orthology, IEA based on PON1 (Hsa)
- Fasl (Fas ligand): marker via orthology, IEA based on FASLG (Hsa)
- Ccnd2 (cyclin D2): marker via orthology, IEA based on CCND2 (Hsa)
- Pf4 (platelet factor 4): implicated via orthology, IEA based on PF4 (Hsa)
- Tyms (thymidylate synthase): implicated via orthology, IEA based on TYMS (Hsa)
- Cyp2d34 (cytochrome P450, family 2, subfamily d, polypeptide 34): implicated via orthology, IEA based on CYP2D6 (Hsa)
- Tnf (tumor necrosis factor): implicated via orthology, IEA based on TNF (Hsa)
- Cyp2c39 (cytochrome P450, family 2, subfamily c, polypeptide 39): implicated via orthology, IEA based on CYP2C19 (Hsa)
- Igf2r (insulin-like growth factor 2 receptor): marker via orthology, IEA based on IGF2R (Hsa)
- Ccn1 (cellular communication network factor 1): marker via orthology, IEA based on CCN1 (Hsa)
- Alb (albumin): marker via orthology, IEA based on ALB (Hsa)
- Gstt1 (glutathione S-transferase, theta 1): implicated via orthology, IEA based on GSTT1 (Hsa)
- Tgfb1 (transforming growth factor, beta 1): marker via orthology, IEA based on TGFB1 (Hsa) | implicated via orthology, IEA based on TGFB1 (Hsa)
- Xpo5 (exportin 5): implicated via orthology, IEA based on XPO5 (Hsa)
- Cyp2d9 (cytochrome P450, family 2, subfamily d, polypeptide 9): implicated via orthology, IEA based on CYP2D6 (Hsa)
- Flt3l (FMS-like tyrosine kinase 3 ligand): marker via orthology, IEA based on FLT3LG (Hsa)
- Cyp1a1 (cytochrome P450, family 1, subfamily a, polypeptide 1): implicated via orthology, IEA based on CYP1A1 (Hsa)
- Ace (angiotensin I converting enzyme): implicated via orthology, IEA based on ACE (Hsa)
- Ephx1 (epoxide hydrolase 1, microsomal): implicated via orthology, IEA based on EPHX1 (Hsa)
- Gpx1 (glutathione peroxidase 1): implicated via orthology, IEA based on GPX1 (Hsa)
- Tnfrsf10b (tumor necrosis factor receptor superfamily, member 10b): implicated via orthology, IEA based on TNFRSF10A (Hsa)
- H19 (H19, imprinted maternally expressed transcript): marker via orthology, IEA based on H19 (Hsa)
- Gstp1 (glutathione S-transferase, pi 1): implicated via orthology, IEA based on GSTP1 (Hsa) | marker via orthology, IEA based on GSTP1 (Hsa)
- Irf4 (interferon regulatory factor 4): implicated via orthology, IEA based on IRF4 (Hsa) | marker via orthology, IEA based on IRF4 (Hsa)
- Tfrc (transferrin receptor): implicated via orthology, IEA based on TFRC (Hsa)
- Xrcc3 (X-ray repair complementing 3): implicated via orthology, IEA based on XRCC3 (Hsa)
- Ranbp2 (RAN binding protein 2): marker via orthology, IEA based on RANBP2 (Hsa)
- Il1rn (interleukin 1 receptor antagonist): implicated via orthology, IEA based on IL1RN (Hsa)
- Cyp2d12 (cytochrome P450, family 2, subfamily d, polypeptide 12): implicated via orthology, IEA based on CYP2D6 (Hsa)
- Ccnd3 (cyclin D3): marker via orthology, IEA based on CCND3 (Hsa)
- Cyp2d26 (cytochrome P450, family 2, subfamily d, polypeptide 26): implicated via orthology, IEA based on CYP2D6 (Hsa)
- Cdkn2a (cyclin dependent kinase inhibitor 2A): implicated via orthology, IEA based on CDKN2A (Hsa)
- Sparc (secreted acidic cysteine rich glycoprotein): implicated via orthology, IEA based on SPARC (Hsa)
- Rbp1 (retinol binding protein 1, cellular): implicated via orthology, IEA based on RBP1 (Hsa)
- Sod2 (superoxide dismutase 2, mitochondrial): implicated via orthology, IEA based on SOD2 (Hsa)
- Mir155 (microRNA 155): marker via orthology, IEA based on MIR155 (Hsa)
- Hfe (homeostatic iron regulator): implicated via orthology, IEA based on HFE (Hsa)
- Gstm6 (glutathione S-transferase, mu 6): implicated via orthology, IEA based on GSTM1 (Hsa)
- Trp53 (transformation related protein 53): implicated via orthology, IEA based on TP53 (Hsa)
- Dsg2 (desmoglein 2): marker via orthology, IEA based on DSG2 (Hsa)
- Nfkbia (nuclear factor of kappa light polypeptide gene enhancer in B cells inhibitor, alpha): implicated via orthology, IEA based on NFKBIA (Hsa)
- Hk1 (hexokinase 1): implicated via orthology, IEA based on HK1 (Hsa)
- Il10 (interleukin 10): implicated via orthology, IEA based on IL10 (Hsa) | marker via orthology, IEA based on IL10 (Hsa)
- Cd86 (CD86 antigen): marker via orthology, IEA based on CD86 (Hsa)
- Bcl2l10 (Bcl2-like 10): implicated via orthology, IEA based on BCL2L10 (Hsa)
- Mir320 (microRNA 320): implicated via orthology, IEA based on MIR320A (Hsa)
- Fgg (fibrinogen gamma chain): implicated via orthology, IEA based on FGG (Hsa)
- Cyp2d11 (cytochrome P450, family 2, subfamily d, polypeptide 11): implicated via orthology, IEA based on CYP2D6 (Hsa)
- Irf8 (interferon regulatory factor 8): implicated via orthology, IEA based on IRF8 (Hsa)
- Cfhr1 (complement factor H-related 1): implicated via orthology, IEA based on CFHR1 (Hsa)
- Gstm3 (glutathione S-transferase, mu 3): implicated via orthology, IEA based on GSTM1 (Hsa)
- Cyp2d40 (cytochrome P450, family 2, subfamily d, polypeptide 40): implicated via orthology, IEA based on CYP2D6 (Hsa)
- Ercc1 (excision repair cross-complementing rodent repair deficiency, complementation group 1): implicated via orthology, IEA based on ERCC1 (Hsa)
- Chi3l1 (chitinase 3 like 1): marker via orthology, IEA based on CHI3L1 (Hsa)
- Mtrr (5-methyltetrahydrofolate-homocysteine methyltransferase reductase): implicated via orthology, IEA based on MTRR (Hsa)
- Cbl (Cbl proto-oncogene): marker via orthology, IEA based on CBL (Hsa)
- Gpx3 (glutathione peroxidase 3): implicated via orthology, IEA based on GPX3 (Hsa)
